Factor: ATF5 (activating transcription factor 5)
Species: Homo sapiens
Database: ChIP-Atlas target genes
Method: ChIP-seq peaks within 1 kb of the transcription start site, averaged over public experiments; at most 1,000 genes are listed

Genes ranked by mean peak score (1000):
NPAS4, XKR7, IQSEC3, MTRNR2L2, HTR5A, CELSR3, RAB37, GLRA1, L1CAM, CPLX2, RANBP3, MTRNR2L8, CHGB, EPHA10, BARHL1, SNAP25, SCRT1, KLF11, PTPRS, MAPK8IP2, KDM3A, LHFPL5, LEMD3, NTSR2, SLC12A5,
USP14, HES3, SLC7A6OS, PRMT7, OGDHL, MMP24, KCNK12, CDIP1, SRRM3, RFC1, HDAC2, CHRNB2, CYB5R4, ANK1, GCFC2, HPCA, CCDC92B, MARCHF4, KATNA1, NPPB, SCRT2, VWC2L, ABCC6, PTPRN, RBM28,
ZFYVE27, SCGN, HEMK2, PMVK, AATF, ANKRD36, SLC39A3, DNAJC6, EVI5, AIP, VGF, UNC80, SST, PMS2, CHGA, AIMP2, CENPA, DIABLO, SEH1L, PCNA, WDR36, UBE2Q1, STMN3, WDR74, HMGA1,
TIGD1, EIF4E2, EPM2A, ATP6V1B2, PIK3R3, IKZF3, H4C12, SCFD1, ANKRD36C, ODC1, CMTR2, SAYSD1, ZBTB35, NOC3L, RNF130, LMCD1, STX16, GRM1, HERPUD1, RSPH3, PDE1C, ZNF292, DTD2, SLC25A10, NDUFAF5,
ESF1, HES6, SEZ6, ARL6IP1, HECTD1, TMEM181, SPOP, HBQ1, UTP11, PGBD5, HDAC4, EIF3B, VRK2, TRIM44, ABCA3, FANCL, RPL31, POLR2J3, LRRC59, EBAG9, DNAJC11, AP3B2, USPL1, NSUN5, HMGB1,
GTF3C3, NCOA5, CDK5RAP3, YARS1, S100PBP, CHRM4, CEP295, MED23, ATIC, RNASEH1, NPRL2, CYB561D2, RMND5A, DDX19B, KANSL3, RABGGTA, TMEM106B, GDAP1L1, H4C15, H4C14, ANO10, ABHD5, DHDDS, TPH2, HM13,
EFCAB13, CDK5RAP1, RIOK2, PHF20, NRSN1, ZCCHC7, TMX3, SVOP, CCDC102B, SCAPER, RIOK1, CAGE1, CCDC43, HMGN4, AKAIN1, MTF2, GGA2, EBPL, SRP54, FERMT1, NRL, HEATR5A, CCNL1, THUMPD3, MFF,
E2F6, DCP1A, CASC3, AAR2, COPS6, GOSR1, GARS1, TOMM34, CPQ, COPS7A, MIA2, AARS1, MSL2, KIAA1958, HSDL2-AS1, GPT2, CKLF-CMTM1, CKLF, SLBP, PHF3, LUC7L, CFDP1, ZNF644, PRR3, MRPL3,
GNL1, PRKDC, MCM4, ZNF473, WDR48, VRK3, SCN11A, ANAPC11, ALYREF, WDR35, LDHA, ANKRD36B, PTDSS1, MTERF3, FAAP20, CDC16, ZFR, TINF2, RRN3, MRPL39, GID8, DIDO1, LRP2BP, ANKRD37, RBM45,
EIF4A3, COMMD1, CCT4, TBC1D13, SNRPB, PSMD14, FAM227B, DTWD1, DHRS4L2, CDCA7, MED31, C17orf100, TRIM8, SNRPB2, PLEKHM3, PUM2, XRN2, FOXJ3, MRPL45, MRPL53, SYP, SLC25A21, OXSM, NHLRC1, NGLY1,
CNPPD1, TCAIM, DDX56, TARS3, NBPF1, TMEM186, RRP1B, PMM2, PET117, NAGK, KAT14, HSF2BP, EEA1, DNAH14, CETN3, THOC3, MTHFD1, MLXIP, SF3A2, PNPT1, PLEKHJ1, THUMPD1, H4C11, CTNNB1, TRIP4,
PIKFYVE, GCA, TM9SF1, ARFGAP3, ZNF337, RPL5, GRM2, DHRS4, ZNF451, CLVS1, B4GALNT1, HSPE1-MOB4, HSPE1, HSPD1, TMEM242, NOL7, THUMPD2, RBKS, BABAM2, GLS2, THADA, RABGEF1, PIGF, CRIPT, MOB4,
TSEN15, SULT6B1, SRSF6, DCAF11, CEBPZOS, GOPC, EIF3CL, EIF3C, RPIA, GMCL1, STK25, SLC25A13, HNRNPC, GDAP1, CYP27A1, RNF103, SLC25A36, ROMO1, PALB2, NFS1, ESYT3, EIF2B3, DCTN5, THNSL1, SLC38A1,
PLD6, ARL5A, VPS29, RAD9B, PHF1, NEURL2, CTSA, TOB2, PPP1CB, MAPK6, ZCCHC3, P4HA1, MDP1, IFT56, C10orf88, VDAC3, SEZ6L2, PSMF1, MNAT1, ASPHD1, UBE2D3, CISD2, CLK1, MRPL40, HIRA,
EFHD1, ABT1, ZC3H6, IPO4, HS3ST2, PRMT5, PSMD12, KPNB1, ERLIN1, BRMS1L, UGGT1, PYURF, PIGY, PBLD, METTL9, HNRNPH3, HERC3, CCDC83, PGRMC2, GNPDA2, CERS6, STIP1, LCLAT1, AGPS, MZT1,
CCDC146, BORA, PCIF1, LACC1, H4C2, CCDC122, GINS3, HDDC2, H1-4, GTF2H2C, CDC27, SNX5, RSL1D1, RPP38, MSH5, MGME1, KCNH6, HEXA, GINS1, WASHC1, RPS15A, NANP, HRH3, CPPED1, CCDC91,
WDSUB1, TUBA1B, SARAF, BIRC6, ZNFX1, WTAP, WDFY1, SOD2, DYNLT2, ERMARD, ZNF696, TTPAL, SEC23A, RANBP2, G6PC3, ZNF76, TEX10, NDUFA12, LATS1, H4C3, ELOVL1, CCT2, NOB1, OSBPL8, ACSL3,
ETNK1, EAPP, CPNE4, ZNF248, PEDS1-UBE2V1, PEDS1, MOGAT1, FAM24B, RBM12, RBL1, RAMAC, CPNE1, NAE1, RUSF1, TASOR, PSMD3, NOL11, EIF2D, RUVBL1, LOC389831, EEFSEC, E2F3, BPHL, NELFA, PYGB,
ECHDC1, CRNKL1, CFAP61, ZSWIM7, TTC19, RAD50, ACYP2, ACTR5, TMEM121B, THAP7, SLC16A3, GPR158, ATP7B, ALG11, HLTF, HBS1L, GEMIN2, COG7, SCAND1, PEX3, PCK2, MLH3, LTV1, ADAT2, TTC9C,
MITD1, HNRNPUL2, GTF3A, DCDC2, SDR39U1, CCDC88C, DDX1, TUBGCP3, RGPD8, RGPD5, NUF2, GPR78, BCL7C, IFT70A, SRSF1, ITGB3BP, EFCAB7, CHEK1, CHD1, ZNF843, ZNF343, PTP4A2, ZFP1, SLC3A2, GOLGA5,
PPAN-P2RY11, PPAN, DHRS4L1, REXO5, KIF16B, GTF2H2C_2, ERI2, CCDC88A, ZNF23, ZNF180, UBR2, POLE4, ACAD9, ZNF638, EPS8, CCDC66, SIRT1, PREPL, MRTO4, EMC1, EIF2S2, CAMKMT, TRIP11, NPM1, LOC112694756,
TMEM169, PECR, ORC2, CACYBP, OSTM1, USP4, TTI2, MYH7B, MAT2A, GSS, FRA10AC1, CCDC107, ACSL6, WFDC3, DNTTIP1, C9orf85, ABHD17B, ZNF133, SDHAF3, DCLRE1C, PSMA1, PDE3B, LSM2, CD320, ZCCHC9,
UTS2R, TRIM67, NSFL1C, GRIA2, CALB1, ALKBH2, PCNX4, DCPS, RPH3A, COCH, PRRC2B, MMADHC, MLLT1, GGACT, ETFA, ZFPM1, TTI1, RPRD1B, EXD2, ALG1, ZNF783, TRPC4AP, CRH, COPS7B, ZNF219,
SERINC3, PDPR, NR1D1, MRNIP, FGFBP3, BMS1, PACRGL, CNPY3, CAAP1, UNC50, SUPT7L, SLC4A1AP, PGD, PDP2, COA5, TRDMT1, SUMF2, SRP68, SCAMP5, ITFG2, GDI2, SPNS1, SGTA, RPS6, PROC,
MRPS31, GPCPD1, CSTF1, CCNC, C2orf42, AURKA, TEFM, TSEN54, MCOLN1, GPR6, CCDC171, CASKIN2, RAB11FIP5, PAFAH1B2, MAP2K2, LONP1, EFTUD2, DNAAF19, CATSPERD, AOX1, NOP9, DHRS1, ZNRF2, TMEM268, PDCD2L,
NUTM1, NOP10, QTMAN, DCAF10, VTA1, TCFL5, SNRPD1, PRDX1, NMBR, KIF18B, HEXIM1, GZF1, MBTPS2, FMNL3, MTRFR, R3HDM2, MTMR2, HNRNPF, GFPT1, DNER, TSFM, SRSF7, SCAF11, IFT38, CCDC59,
CCAR2, AK2, TRIM26, MC1R, LDAH, DR1, ARL4D, TRAPPC12, NUP62, MRPL44, SANBR, ITPRID2, IL4I1, FNBP1, DGAT2, COA7, ATF5, AARS2, RPP40, PA2G4, NFATC3, MTHFD1L, FOXRED2, ATP5MC2, ARL14EP,
ADAM15, RAB3C, PPIG, MFAP3, FAM114A2, ZSCAN12, SMC3, RPLP1, PC, NADK2, TRIM33, SPAG16, GTF2H2, ERN1, ARHGAP5, WASHC2C, SNF8, NEU4, NEDD8-MDP1, NEDD8, GMPR2, DENND6A, SRP19, SCARB1, NOP14,
GRK4, FAAH, ZC3H7A, UBXN4, TMEM70, SIK2, PODXL2, NUBP1, NET1, NEK3, KRI1, HSPA2, GTF3C6, G3BP1, BCL7B, ARPP19, WDR75, WASHC4, TOP3B, SMAD2, SLC19A2, PRDM10, HEATR6, GATAD2A, TULP3,
FASTKD4, PUS7, PDS5A, DNMT3A, DDIT4, COQ9, CIAPIN1, SPATC1L, SLC9B1, RPS7, PTGES3, PPP4R3B, PITRM1, NOP58, DGKE, CTXN1, C17orf67, XKR9, WDR33, TPRA1, SUPT3H, RAP2B, MCM2, MBIP, LACTB2,
AP3S1, VCPKMT, UGT2B10, TIPIN, RNF169, IARS1, CHD8, UQCC6, B3GAT2, SPCS3, MARS2, FBXO4, EZH1, DCP1B, CTR9, CDKL1, ATRN, RBM7, ENO1, CNKSR3, C11orf71, NUP50, HSPA9, DDX19A, COPS8,
ALG13, YTHDC1, MESP2, MAGOH, LOC100287896, LIPT2, HNRNPDL, HINFP, ENOPH1, DSN1, AGBL3, ACTR8, WDR43, UBAP2, TMEM263, SYNJ1, SLC30A5, SETD9, RMND1, PYCR1, PPP1R3C, PLS1, PIMREG, METTL8, TSLIG3A,
EXOC6B, DUS3L, DCAF17, CISD1, ATXN7L3B, DCPH1, TAF15, NABP1, MRPS23, FNIP1, DUS2, DDX28, CLN3, CITED2, UCHL3, TMED4, TAF5, SLC36A4, PLEKHG4, PHF10, NUDCD3, MED17, LAMP1, COMMD6, VPS36,
MARCHF7, INTS12, HNF4G, GSTCD, EEF1AKMT1, DLD, TBC1D15, SMIM26, PIGL, NHEJ1, MTHFD2, ICE2, DRG1, DCBLD1, DCAF8, CNTRL, C5, ALDH3A2, TAF7, STX18, RRP9, PARP3, OXA1L, NUP54, HLCS,
H2AX, INKA2, DBI, C2orf76, ADAM22, WRNIP1, TRIAP1, SLC7A5, SLC44A1, RRBP1, PEBP1, MRPS5, MRPS35, MIPOL1, KIFC1, CCDC174, ACVR1C, STXBP3, SSBP1, RNF149, PRPF4, MTX2, MTCH2, EIF3H, CIAO3,
CDC26, ASNS, ANAPC1, TMEM220, SCOC, SCG3, MLST8, LRRD1, GLS, GCAT, FUS, CEP68, CEP131, C6orf136, AASDH, SLC22A4, RFC2, PRORP, PPP2R3C, PCID2, PARL, NEDD9, MTIF2, KGD4, MARCHF8,
CUL4A, CC2D1A, BRME1, C17orf75, XPO5, URGCP, UBE2D4, POLH, NSG2, MRPL27, LIG3, EME1, COPB1, CEP350, ATF2, ZNF45, ZKSCAN4, TRIB3, TANK, SRSF3, SNX17, PWP1, PMPCA, PCMTD2, NUFIP2,
LARP1, KAT5, FANCA, ENTR1, EIF2B4, DEF6, CALM2, ACAT2, SRSF11, RTEL1, RPL15, RCBTB2, PLOD1, PDXDC1, PDCL3, PANK2, NOMO3, NOMO1, NKIRAS1, COX18, ADISSP, C14orf119, APOB, ACTR2, ACIN1,
ZBTB9, VAMP1, TOMM5, SRRM1, RAB5IF, MTAP, MANEAL, LYZ, LSM8, LEMD2, H3-3B, H2BC5, CSNK2A1, WWOX, USP42, TNKS2, SMC5, NFAT5, NDUFS3, MESP1, KBTBD4, HNRNPH1, DCAF7, BUD13, AHCYL1,
U2SURP, N4BP2, MAPK8, LENG8, GXYLT1, GPHN, G2E3, DSTN, DGCR8, BFSP1, UBAP2L, TRA2A, TGFBRAP1, SUMO1, SRPK1, PLA2G12A, MRPL16, LRPPRC, KLHL9, CNDP2, LTAP1, UCKL1, SPATA2, RTF2, RGPD6
